microRNA set: thermoception (GO:0050955)
Species: Mus musculus
Database: miEAA, GO Annotations indirect mature

microRNAs (14):
mmu-miR-190a-5p, mmu-miR-3473a, mmu-miR-223-3p, mmu-miR-17-5p, mmu-miR-185-5p, mmu-miR-694, mmu-miR-136-5p, mmu-miR-495-3p, mmu-miR-129-5p, mmu-miR-882, mmu-let-7b-5p, mmu-miR-1964-5p, mmu-miR-1192, mmu-miR-5114
